# Dengue fever

Organism: Homo sapiens
Source: Enrichr library Rare Diseases GeneRIF ARCHS4 Predictions
Set type: genes associated with a disease
Resource: https://www.ncbi.nlm.nih.gov/gene/about-generif

Genes (200):
RNF19B, SH3BP1, ICAM1, ISY1-RAB43, LCP1, NCF2, STXBP2, AMPD3, FMNL1, SOCS1, IER3, WDR1, CASP5, OAS2, AP5B1, ADGRE2, GNAI2, TNIP1, ARHGEF11, SIRPA, LITAF, TCIRG1, SOCS3, ZDHHC5, ARAP1,
STAT6, NFKBIE, CTSZ, MX2, HLA-A, OASL, ZNF710, OSCAR, TRIP10, IGF2R, AQP9, MMP19, RSAD2, C5AR1, RAPGEF1, RHOG, CYTH1, LAPTM5, EMILIN2, ABCD1, PTPN1, THEMIS2, CCR1, LILRB1, SIGLEC1,
LAMP1, GRAMD1A, LAP3, PFKFB3, NPL, UNC93B1, LACTB, SIGLEC9, SPI1, TMEM127, RAB7B, IL27, PIK3R5, GBP2, CYBB, IRF7, TGFB1, STAT1, METRNL, ANXA11, FURIN, IRF5, ARHGEF2, NADK, TOM1,
PPP1R18, PIM3, VASP, SLC2A6, HCK, PML, SRC, GRN, NFKB2, FCGRT, LCP2, RELB, RIPK1, GBP1, EPSTI1, CD14, CD274, BCL3, CCR5, SLC43A2, N4BP1, TNF, ITGAX, TLR8, CHST11,
MSC, HLA-B, HELZ2, PRKCD, SBNO2, MOB3C, CTSS, NFKB1, IFIT3, CEBPB, OAS1, TNFRSF1B, SQOR, DRAM1, DTX3L, TICAM1, PIK3AP1, MYO9B, LGALS9, CYTH4, B4GALT5, SLAMF7, IFI35, OAS3, TLN1,
IFIT2, EFHD2, DHX58, PARP10, ELL, MAPKAPK2, CREG1, ADORA2A, PLAUR, HCLS1, CD4, PLEKHO1, MSN, ADAM8, IFI30, NINJ1, TYMP, TNFRSF14, IFNGR2, GMIP, MAN2B1, ELF4, IL1RN, PSAP, SECTM1,
RAB5C, SAMD9, RPS6KA1, APOBR, TRAF1, PARP14, EHBP1L1, TNFAIP2, PLEKHM2, DDX60L, IL10RA, SOD2, GRINA, LILRB2, CD40, TAP1, RAB35, TLR2, IFIH1, PLEKHO2, MGAT1, PARP12, ARHGAP31, CHMP4B, STX11,
NOD2, MX1, CMPK2, MAP2K3, ACSL1, OGFR, CMTR1, SPHK1, STK40, STAT5A, LILRB3, ZC3H12A, SLC15A3, C3AR1, PILRA, LYN, LILRB4, MYO1G, GPR84, CD68, EHD1, IRAK2, ZNFX1, CCRL2, TRIM25
